Organism: Mus musculus
Source: Mouse Genome Informatics, Mammalian Phenotype annotations of single-gene genotypes

Genes whose perturbation gives this phenotype (2):
- Slc26a5 (solute carrier family 26, member 5): Slc26a5<tm1Jnz>/Slc26a5<+> PMID:12239568; Slc26a5<tm3Jnz>/Slc26a5<tm3Jnz> PMID:18466744
- Thrb (thyroid hormone receptor beta): Thrb<tm1Df>/Thrb<tm1Df> PMID:11739587

Phenotype: decreased cochlear outer hair cell electromotility
reduced motility of the cochlear OHCs in response to electrical stimulation
Identifier: MP:0004437
Synonyms: reduced cochlear outer hair cell electromotility; reduced OHC electromotility
Parent terms: is a abnormal cochlear outer hair cell electromotility
